GO0004198 calcium dependent cysteine type endopeptidase activity
Mus musculus, miEAA, miRWalk GO mature

microRNAs (9):
mmu-miR-30e-5p, mmu-miR-124-3p, mmu-miR-17-5p, mmu-miR-425-5p, mmu-miR-149-5p, mmu-miR-297a-5p, mmu-miR-136-5p, mmu-miR-26a-5p, mmu-let-7b-5p
